# hsa-miR-219-2-3p

Organism: Homo sapiens
Source: Harmonizome dataset TargetScan Predicted Nonconserved microRNA Targets
Set type: microRNA
Association: target gene-microRNA associations predicted using nonconserved miRNA seed sequences
Measurement: association by computational motif search

Genes (302):
HSD17B13, SLC66A1LP, GNA13, KRT8, XKR3, DDC, ZNF184, MPHOSPH9, STAU2, C9orf152, TRHDE, COL3A1, SNRNP40, NFATC4, DSCAM, MAOA, RIOK1, INTS2, COPG2, HNRNPK, F11, CAMK2G, RAB41, SPOCK3, TRMT10C,
MAP3K21, COX10, PLSCR4, SORD, ZNF239, VRK1, ZNF813, CLIP4, GOLGA6L9, FOXD4L6, FOXD4L3, RPN2, GOLGA6L10, TECRL, TPK1, NEDD4, FAM227B, LRP5L, PPFIA1, PCYOX1, NUSAP1, ERLEC1, GNL3, AFDN, GOLGA8A,
APOC2, ZNF160, MRPL19, C8orf88, GOLGA8B, CRLF3, APPL1, H2AJ, DACH1, KIN, ANKRD46, CDH1, JAGN1, IDO2, TTLL1, IFI44L, MTMR2, LRBA, CBR4, RECQL, CTTNBP2, ZNF20, OLR1, EXD1, EPB41L3,
RSBN1L, LRRC2, SLC1A3, POSTN, SENP6, ZNF468, TMED2, APBB2, UBE3C, GOLGA6A, ING1, ZNF627, GOLGA6B, SFRP2, CDCA4, GOLGA6C, PLPPR1, GOLGA6D, CR2, SLC15A5, LRIF1, PWP1, EIF2S3, TNFAIP8, BTF3,
ESYT3, CLN5, RTL4, MOSMO, NEIL2, TXNDC17, PEX5, SEMA3C, ZKSCAN8, PAPOLA, ZNF28, TMEM120B, RFPL1, PIGX, SYT1, TXNL4A, SAMHD1, ZBTB6, AACS, MLH3, IFNA13, PRMT6, DUXA, PNPT1, MRPL30,
HNRNPA2B1, NEBL, MSRB2, FHIP2A, GPHN, IQCJ, KHDRBS2, SYNJ1, IFNA1, PSMF1, UBE2F, GALC, PGM2L1, GPATCH2, METTL2A, ARL4D, PGM3, TCEANC, CYP8B1, OPA3, SLC6A17, DHX57, ZNF415, PTBP2, FGL2,
ATXN7L1, MYOF, MID1, ZFYVE16, SCEL, DCUN1D1, PDLIM5, GPBP1, AQR, GSKIP, PCDHB13, LANCL3, ALG12, SEC61A2, OAS3, DOT1L, SH3TC2, NSMF, HEMGN, FMN2, BUB3, FCRL1, GPRIN3, UGT8, CAMKK2,
VPS13B, MTHFD2L, ZBTB24, GOLM2, UEVLD, NDP, SLC38A2, SMAD5, FAM117B, CYP2C18, BHLHE22, KCNA5, ZNF589, OXGR1, ANKRD49, HIGD1A, SYTL2, PCDH11Y, PCDH11X, CGGBP1, PLA2G12A, SFTPB, ATP6V1G1, TMPO, TIGAR,
ARHGAP5, CHAC2, HACE1, CDH5, ACSL5, DHFR, ZNF304, TBC1D30, GRHL1, DNAL1, GPR65, TMEM68, CCDC138, SLC47A1, PWWP3B, IGSF5, TNKS, KDM5C, RASSF5, TCEAL4, RNF2, ZNF35, TMEM121B, CFAP91, GLRB,
SH3BP5, TBX15, ZNF382, ABHD10, METTL2B, ARL5B, LOC100130451, SCUBE2, ZBTB11, KLHL24, ZNF596, MAML3, TRMT1L, RNF6, PCBD2, SEC16B, NUP54, FAM161B, GP6, CERS2, SLC5A8, CNKSR2, SEMA4B, USP45, ZNF781,
ACBD7, TCAIM, C5orf24, KCTD12, ZNF658, PPM1A, C1QTNF3, TMX3, GPM6A, KRABD5, ZNF124, AGPS, CRADD, SLC10A4, CENPF, NLGN1, PALM2AKAP2, ARIH1, TEX15, THAP6, SPTBN4, ANOS1, CLRN3, CLRN1, PRKG1,
BLTP1, CCDC6, DUS4L, RLIG1, PODXL, RNF168, TLL1, TMCC3, TAP2, COL4A5, SDHAF3, ZNF559, ARHGEF7, SPRYD4, RDH11, GLRX, YWHAB, FOSB, LDHAL6B, LZIC, TRIM9, KMT2C, UBTD2, CSRNP1, DORIP1,
CAPN14, GGCX

Link: http://www.targetscan.org/cgi-bin/targetscan/vert_70/targetscan.cgi?mirg=hsa-miR-219-2-3p
